Disease: neurodevelopmental disorder with hearing loss and spasticity
Species: Homo sapiens
Database: GenCC gene-disease validity submissions
Identifier: MONDO:0859206

Genes (1):
- AFG2B (AAA ATPase AFG2B): moderate (autosomal recessive, Ambry Genetics); strong (autosomal recessive, PanelApp Australia) PMID:34626583; moderate (autosomal recessive, G2P) PMID:34626583; supportive (autosomal recessive, Orphanet) PMID:34626583
